Organism: Xenopus laevis
Source: Gene Ontology annotations
Aspect: molecular function
Evidence codes: IEA electronic annotation

Genes annotated directly (1):
- pigm.L (phosphatidylinositol glycan anchor biosynthesis class M L homeolog): enables, IEA

GO term: GPI mannosyltransferase activity
Catalysis of the transfer of an alpha-D-mannosyl residue from dolichol-P-mannose to GlcN-acyl-PI bearing 0-3 mannoses during formation of the GPI precursor.
Identifier: GO:0004376
Synonyms: glycolipid mannosyl transferase activity
Parent terms: is a mannosyltransferase activity
